Phenotype: Corneal dystrophy
Species: Homo sapiens
Database: Human Phenotype Ontology gene annotations
Description: The term corneal dystrophy embraces a heterogenous group of bilateral genetically determined non-inflammatory corneal diseases that are restricted to the cornea.
Identifier: HP:0001131
Parent terms: is a Abnormal cornea morphology
Child terms with annotated genes: Lattice corneal dystrophy (2); Band-shaped corneal dystrophy (2); Granular corneal dystrophy (1); Punctate corneal dystrophy (1); Mosaic corneal dystrophy (1); Marginal corneal dystrophy (1); Speckled corneal dystrophy (1)

Genes with this phenotype in their diseases (33):
- GLA (galactosidase alpha): Fabry disease (OMIM:301500); Fabry disease (ORPHA:324, very frequent)
- SAT1 (spermidine/spermine N1-acetyltransferase 1): Keratosis follicularis spinulosa decalvans (ORPHA:2340, occasional)
- CRYGC (crystallin gamma C): Cataract-microcornea syndrome (ORPHA:1377, occasional)
- COL4A3 (collagen type IV alpha 3 chain): Autosomal dominant Alport syndrome (ORPHA:88918, very rare)
- TGFBI (transforming growth factor beta induced): Reis-Bucklers corneal dystrophy (OMIM:608470, 9/9); epithelial basement membrane dystrophy (OMIM:121820); Thiel-Behnke corneal dystrophy (OMIM:602082)
- COL17A1 (collagen type XVII alpha 1 chain): Epithelial recurrent erosion dystrophy (ORPHA:293381, very frequent)
- ZEB1 (zinc finger E-box binding homeobox 1): posterior polymorphous corneal dystrophy 3 (OMIM:609141, 11/11); corneal dystrophy, Fuchs endothelial, 6 (OMIM:613270)
- AGK (acylglycerol kinase): Congenital cataract-hypertrophic cardiomyopathy-mitochondrial myopathy syndrome (ORPHA:1369, occasional)
- EXOSC2 (exosome component 2): retinitis pigmentosa-hearing loss-premature aging-short stature-facial dysmorphism syndrome (OMIM:617763, 1/3)
- MAF (MAF bZIP transcription factor): Cataract-microcornea syndrome (ORPHA:1377, occasional)
- DCN (decorin): congenital stromal corneal dystrophy (OMIM:610048, 11/11)
- CRYBB2 (crystallin beta B2): Cataract-microcornea syndrome (ORPHA:1377, occasional)
- COL4A4 (collagen type IV alpha 4 chain): Autosomal dominant Alport syndrome (ORPHA:88918, very rare)
- LRP1 (LDL receptor related protein 1): Keratosis follicularis spinulosa decalvans (ORPHA:2340, occasional)
- MAB21L1 (mab-21 like 1): Cerebello-oculo-facio-genital syndrome (ORPHA:495875, very frequent)
- TRIM37 (tripartite motif containing 37): mulibrey nanism (OMIM:253250, 4/42)
- CHST6 (carbohydrate sulfotransferase 6): macular corneal dystrophy (OMIM:217800)
- CRYBB1 (crystallin beta B1): Cataract-microcornea syndrome (ORPHA:1377, occasional)
- COL8A2 (collagen type VIII alpha 2 chain): posterior polymorphous corneal dystrophy 2 (OMIM:609140); corneal dystrophy, Fuchs endothelial, 1 (OMIM:136800)
- CRYGD (crystallin gamma D): Cataract-microcornea syndrome (ORPHA:1377, occasional)
- SLC25A4 (solute carrier family 25 member 4): Congenital cataract-hypertrophic cardiomyopathy-mitochondrial myopathy syndrome (ORPHA:1369, occasional)
- MBTPS2 (membrane bound transcription factor peptidase, site 2): keratosis follicularis spinulosa decalvans, X-linked (OMIM:308800); Keratosis follicularis spinulosa decalvans (ORPHA:2340, occasional)
- SLC4A11 (solute carrier family 4 member 11): congenital hereditary endothelial dystrophy of cornea (OMIM:217700); corneal dystrophy, Fuchs endothelial, 4 (OMIM:613268); corneal dystrophy-perceptive deafness syndrome (OMIM:217400); 1 more
- AGBL1 (AGBL carboxypeptidase 1): corneal dystrophy, Fuchs endothelial, 8 (OMIM:615523)
- CRYBA4 (crystallin beta A4): Cataract-microcornea syndrome (ORPHA:1377, occasional)
- OPN1LW (opsin 1, long wave sensitive): Blue cone monochromatism (ORPHA:16, occasional)
- CRYAA (crystallin alpha A): Cataract-microcornea syndrome (ORPHA:1377, occasional)
- OPN1MW (opsin 1, medium wave sensitive): Blue cone monochromatism (ORPHA:16, occasional)
- KRT12 (keratin 12): corneal dystrophy, Meesmann, 1 (OMIM:122100)
- GNAQ (G protein subunit alpha q): Sturge-Weber syndrome (ORPHA:3205, occasional)
- GJA8 (gap junction protein alpha 8): Cataract-microcornea syndrome (ORPHA:1377, occasional)
- TKFC (triokinase and FMN cyclase): Congenital cataract-hypertrophic cardiomyopathy-mitochondrial myopathy syndrome (ORPHA:1369, occasional)
- TACSTD2 (tumor associated calcium signal transducer 2): gelatinous drop-like corneal dystrophy (OMIM:204870)

Further genes annotated to more specific terms (5):
CYP4V2, MCOLN1, CHRDL1, PIKFYVE, GSN
